Organism: Homo sapiens
Source: Harmonizome dataset Kinase Library Serine Threonine Kinome Atlas
Set type: kinase
Association: substrate-kinase associations from high-thorughput phosphoproteomics data
Measurement: protein phosphorylation by PSPA

Genes (100):
KCNJ1, PASK, AKAP13, EGFR, ECT2, GCLM, ABCC4, CISD2, ERBB2, PRKAG2, FRAS1, SEMA6B, HEATR3, PPARGC1A, DAPP1, OSBPL5, SQSTM1, SNRPA1, AKT1, BORCS6, ZDHHC5, DCBLD1, SON, TRIM17, TRIO,
MPRIP, ZNF687, CDC42BPA, IQGAP2, TNIK, ABRAXAS1, GTF2I, SLC1A3, PHF14, ZC3HAV1, CEP170B, PDPK1, ARHGAP19, CASKIN1, RTKN, S1PR1, PRKCA, PRKCD, PRKCG, PRKCQ, OXR1, ADAR, TCF20, DLC1, PANK4,
LPAR1, EPB41L4B, CDR2L, AURKB, AURKC, CLK2, KIF4A, BAG6, CEP72, BLVRA, KCNJ16, MAP3K11, DUOX1, TBC1D10C, KIFC1, IL9R, PPHLN1, CDCA2, CDCA7, BMPER, CARHSP1, RASGRP2, WWC2, SLAIN2, NOS3,
DGAT1, PLK1, PKN1, PKN3, PKN2, RPS6KA2, RPS6KA5, BIRC5, ARHGEF17, ARHGEF18, WNK1, LARP1, WWC1, WWC3, KCNH2, SLC66A2, PPP1R3G, INPP5D, MAP4K4, C16orf54, MINK1, MTCL1, RASSF1, TBC1D4, ARHGAP39

Gene list: PDK1
3-phosphoinositide dependent protein kinase 1.  (NCBI Entrez Gene Database, 5170)
